Organism: Caenorhabditis elegans
Source: WormEnrichr library GO Biological Process AutoRIF Predicted zscore
Set type: genes predicted for the term from their co-expression with genes already linked to it

Genes (200):
ifet-1, sas-1, isw-1, nemp-1, npp-7, zyg-9, mcd-1, wago-1, attf-3, ced-3, scc-1, mcm-2, H05L14.2, trr-1, imb-3, duo-1, luc-7L3, icp-1, aspm-1, cye-1, ama-1, zyg-12, nmy-2, math-33, hrpu-1,
xpo-1, ZK688.5, mrck-1, slmp-1, bltp-2, mrp-4, tbcd-1, M106.2, pold-1, inpp-4B, C32D5.10, lin-5, hrde-1, atm-1, sumv-1, npp-21, Y77E11A.7, F31F6.1, ptc-1, F54B3.1, F45F2.10, ints-1, let-765, emb-4, apc-17,
F25G6.9, dpy-28, ppm-1.D, smc-3, Y41D4B.4, scc-2, hmp-2, dog-1, Y65A5A.2, let-711, pole-1, mip-2, gsox-1, hcp-4, gla-3, kin-4, pod-1, tlk-1, cnk-1, ssl-1, dock-11, rrf-3, F56C9.10, tmem-131, ztf-20,
eel-1, hcp-1, ulp-2, clk-2, orc-1, hcp-2, gld-1, klp-19, npp-8, set-9, T23H2.3, rga-4, par-4, D1044.6, rbm-26, mut-7, par-3, unc-71, T24B8.7, nefr-1, smc-4, arid-1, ubxn-3, cand-1, pqn-20,
maco-1, zfr-1, rpn-2, dna-2, nos-3, pqn-59, rict-1, wee-1.3, apr-1, chs-1, rga-3, hsr-9, npp-14, ints-2, cbd-1, gex-3, rod-1, sqv-5, lin-13, him-1, pis-1, unc-40, cdk-2, hex-3, psme-4,
Y59A8B.21, smgl-2, F41H10.3, cept-2, K12D12.5, smc-6, vps-15, sup-17, T19B4.5, mrp-7, Y57A10A.31, cip-2A, npp-10, Y48G1C.8, srgp-1, npp-3, athp-1, mre-11, crml-1, C50F2.2, Y56A3A.16, npp-9, sur-2, rha-1, lin-36,
tim-1, snf-6, msh-6, Y92H12BR.3, mel-28, npp-12, mtm-3, B0511.12, citk-2, prp-8, cmtr-1, npp-6, T07C4.3, R10E4.11, emb-5, ubr-5, wrn-1, lex-1, sep-1, snrp-200, scc-3, lat-1, mask-1, taf-2, tsct-2,
F54E12.2, spt-5, ani-1, W04A8.6, taf-6.2, met-2, mep-1, ect-2, hecd-1, gld-4, sftb-1, phf-10, uba-2, pqn-87, top-2, R119.1, sin-3, rme-2, wnk-1, Y53F4B.9, wve-1, cul-3, F33E11.3, glp-1, vab-1

Gene list: negative regulation of centrosome cycle (GO:0046606)
